ketol-acid reductoisomerase activity
Escherichia coli K-12, Gene Ontology annotations

Catalysis of the reaction: (R)-2,3-dihydroxy-3-methylbutanoate + NADP+ = (S)-2-hydroxy-2-methyl-3-oxobutanoate + NADPH + H+.

Identifier: GO:0004455
Parent terms: is a oxidoreductase activity, acting on the CH-OH group of donors, NAD or NADP as acceptor
Aspect: molecular function
Evidence codes: EXP inferred from experiment; IBA biological aspect of ancestor; IDA direct assay; IEA electronic annotation

Genes annotated directly (1):
- ilvC (ketol-acid reductoisomerase (NADP(+))): enables, EXP PMID:15654896; IDA PMID:21515217; IDA PMID:2653423; EXP PMID:9015391; 2 more
